Organism: Xenopus laevis
Source: Alliance of Genome Resources disease annotations
Evidence codes: IEA electronic annotation

Associated genes (1):
- brca2.L (BRCA2, DNA repair associated L homeolog): implicated via orthology, IEA based on BRCA2 (Hsa)

Disease: endometrial serous adenocarcinoma
A uterine corpus cancer that is characterized histologically by papillae with fibrovascular cores, marked nuclear atypia, psammoma bodies and cilia.
Identifier: DOID:5750
Synonyms: PAPILLARY CARCINOMA OF THE CORPUS UTERI; type 2 endometrial cancer; Type 2 endometrial carcinoma; Type II endometrial cancer; type II endometrial carcinoma; UPSC
Parent terms: is a endometrial adenocarcinoma; is a serous cystadenocarcinoma; is a uterine corpus cancer
